GO term: dendritic spine morphogenesis
Species: Macaca mulatta
Database: Gene Ontology annotations
Description: The process in which the anatomical structures of a dendritic spine are generated and organized. A dendritic spine is a protrusion from a dendrite and a specialized subcellular compartment involved in synaptic transmission.
Identifier: GO:0060997
Parent terms: is a neuron projection development; is a neuron projection morphogenesis; is a dendritic spine organization; part of dendrite morphogenesis; part of dendritic spine development
Aspect: biological process
Evidence codes: IBA biological aspect of ancestor; IEA electronic annotation

Genes annotated directly (2):
- DOCK10 (dedicator of cytokinesis 10): involved in, IBA; IEA
- CTNND2 (catenin delta 2): involved in, IBA; IEA

Genes annotated directly: involved in, IEA (9):
- ZNF365 (zinc finger protein 365)
- WASL (WASP like actin nucleation promoting factor)
- SHANK3 (SH3 and multiple ankyrin repeat domains 3)
- WNT7A (Wnt family member 7A)
- SHANK1 (SH3 and multiple ankyrin repeat domains 1)
- DLG4 (discs large MAGUK scaffold protein 4)
- CDC42 (cell division cycle 42)
- EPHB1 (EPH receptor B1)
- EPHB3 (EPH receptor B3)
